# positive regulation of mRNA splicing, via spliceosome (GO:0048026)

Organism: Homo sapiens
Source: miEAA, GO Annotations indirect mature

microRNAs (381):
hsa-miR-5571-3p, hsa-miR-548h-5p, hsa-miR-4687-5p, hsa-miR-10a-5p, hsa-miR-19a-3p, hsa-miR-6124, hsa-miR-6877-5p, hsa-miR-3682-5p, hsa-miR-4468, hsa-miR-24-1-5p, hsa-miR-877-5p, hsa-miR-1260a, hsa-miR-92a-3p, hsa-miR-548bb-3p, hsa-miR-548am-5p, hsa-miR-6511b-5p, hsa-miR-3674, hsa-miR-3142, hsa-miR-497-3p, hsa-miR-7705, hsa-miR-761, hsa-miR-552-3p, hsa-miR-548n, hsa-miR-590-3p, hsa-miR-27b-5p,
hsa-miR-497-5p, hsa-miR-20a-5p, hsa-miR-548o-5p, hsa-miR-6886-3p, hsa-miR-548au-5p, hsa-miR-3688-3p, hsa-miR-6814-5p, hsa-miR-6715a-3p, hsa-miR-369-3p, hsa-miR-5571-5p, hsa-miR-744-5p, hsa-miR-1-3p, hsa-miR-3123, hsa-miR-5572, hsa-miR-3148, hsa-miR-4716-5p, hsa-let-7c-3p, hsa-miR-663b, hsa-miR-548t-5p, hsa-miR-3168, hsa-miR-6781-5p, hsa-miR-3671, hsa-miR-3170, hsa-miR-548as-5p, hsa-miR-1285-3p,
hsa-let-7a-5p, hsa-miR-502-3p, hsa-miR-20b-5p, hsa-miR-125b-5p, hsa-miR-3960, hsa-miR-6756-3p, hsa-miR-548i, hsa-miR-548z, hsa-miR-122b-3p, hsa-miR-30a-5p, hsa-miR-548d-5p, hsa-miR-18a-3p, hsa-miR-8064, hsa-miR-6792-3p, hsa-miR-3153, hsa-miR-5692b, hsa-miR-6827-5p, hsa-miR-193a-5p, hsa-miR-6728-5p, hsa-miR-4640-5p, hsa-miR-4717-5p, hsa-miR-204-3p, hsa-miR-4802-3p, hsa-miR-548ad-5p, hsa-miR-1252-3p,
hsa-miR-6505-5p, hsa-miR-378e, hsa-miR-1279, hsa-miR-329-5p, hsa-miR-15a-5p, hsa-miR-4421, hsa-miR-501-3p, hsa-miR-6894-3p, hsa-miR-6783-5p, hsa-miR-548x-3p, hsa-miR-141-5p, hsa-miR-3609, hsa-miR-5587-5p, hsa-miR-548am-3p, hsa-miR-4638-3p, hsa-miR-548ae-3p, hsa-miR-939-3p, hsa-miR-548w, hsa-miR-4300, hsa-miR-203a-5p, hsa-miR-190b-5p, hsa-miR-196a-5p, hsa-miR-548ap-3p, hsa-miR-133b, hsa-miR-196b-5p,
hsa-miR-4722-3p, hsa-miR-942-3p, hsa-miR-598-3p, hsa-miR-653-3p, hsa-miR-188-3p, hsa-miR-15a-3p, hsa-miR-15b-5p, hsa-miR-326, hsa-miR-192-5p, hsa-miR-548ar-5p, hsa-miR-424-5p, hsa-miR-218-5p, hsa-miR-3158-5p, hsa-miR-8065, hsa-miR-24-2-5p, hsa-miR-548d-3p, hsa-miR-8075, hsa-miR-129-1-3p, hsa-miR-4684-5p, hsa-miR-4318, hsa-miR-4486, hsa-miR-494-3p, hsa-miR-320a-3p, hsa-miR-5699-3p, hsa-miR-6818-3p,
hsa-miR-135b-3p, hsa-miR-548b-5p, hsa-miR-548bb-5p, hsa-miR-6739-5p, hsa-miR-7159-3p, hsa-miR-3156-3p, hsa-miR-548ac, hsa-miR-6819-5p, hsa-miR-96-5p, hsa-miR-362-3p, hsa-miR-18b-3p, hsa-miR-548ak, hsa-miR-877-3p, hsa-miR-3651, hsa-miR-27a-3p, hsa-miR-6817-5p, hsa-miR-520g-3p, hsa-miR-4324, hsa-miR-1976, hsa-miR-4691-5p, hsa-miR-920, hsa-miR-335-5p, hsa-miR-511-5p, hsa-miR-548ay-5p, hsa-miR-211-3p,
hsa-miR-4457, hsa-miR-371a-3p, hsa-miR-30a-3p, hsa-miR-4794, hsa-miR-5704, hsa-miR-548ab, hsa-miR-5680, hsa-miR-421, hsa-miR-3973, hsa-miR-6860, hsa-miR-224-3p, hsa-miR-6834-3p, hsa-miR-1290, hsa-miR-1343-3p, hsa-miR-125a-5p, hsa-miR-6817-3p, hsa-miR-518f-3p, hsa-miR-6749-3p, hsa-miR-625-3p, hsa-miR-3646, hsa-miR-4282, hsa-miR-378d, hsa-miR-6733-5p, hsa-miR-4467, hsa-miR-6732-3p,
hsa-miR-921, hsa-let-7a-2-3p, hsa-miR-6826-3p, hsa-miR-548aa, hsa-miR-548h-3p, hsa-miR-664a-5p, hsa-miR-378a-3p, hsa-miR-7850-5p, hsa-miR-522-3p, hsa-miR-378c, hsa-miR-3936, hsa-miR-374a-5p, hsa-miR-6895-3p, hsa-miR-548a-5p, hsa-miR-548t-3p, hsa-miR-216b-5p, hsa-miR-378g, hsa-miR-16-5p, hsa-miR-6726-5p, hsa-miR-106b-5p, hsa-miR-885-3p, hsa-miR-374b-5p, hsa-miR-4776-3p, hsa-miR-378i, hsa-miR-423-3p,
hsa-miR-4717-3p, hsa-miR-3121-5p, hsa-miR-4666a-5p, hsa-miR-93-3p, hsa-miR-3192-5p, hsa-miR-346, hsa-miR-10b-5p, hsa-miR-599, hsa-miR-876-5p, hsa-miR-4761-5p, hsa-miR-5590-5p, hsa-miR-6852-5p, hsa-miR-548c-5p, hsa-miR-17-3p, hsa-miR-339-5p, hsa-miR-203a-3p, hsa-miR-133a-3p, hsa-miR-6855-5p, hsa-miR-92a-1-5p, hsa-miR-548aq-5p, hsa-miR-3606-5p, hsa-miR-5585-3p, hsa-miR-1208, hsa-miR-548aj-3p, hsa-miR-4726-3p,
hsa-miR-378f, hsa-miR-513a-5p, hsa-miR-4755-3p, hsa-let-7e-5p, hsa-miR-513b-5p, hsa-miR-6849-3p, hsa-miR-6742-3p, hsa-miR-632, hsa-miR-6783-3p, hsa-miR-6747-3p, hsa-miR-3613-3p, hsa-miR-8072, hsa-miR-644a, hsa-miR-1205, hsa-miR-25-3p, hsa-miR-3691-3p, hsa-miR-539-5p, hsa-miR-548j-3p, hsa-miR-431-5p, hsa-miR-570-3p, hsa-miR-6778-3p, hsa-miR-24-3p, hsa-miR-519d-3p, hsa-miR-5002-5p, hsa-miR-1295b-3p,
hsa-miR-548y, hsa-miR-105-5p, hsa-miR-660-3p, hsa-miR-190a-5p, hsa-miR-1304-3p, hsa-miR-6506-5p, hsa-miR-1225-5p, hsa-miR-1226-3p, hsa-miR-708-3p, hsa-miR-6832-3p, hsa-miR-215-5p, hsa-miR-5584-5p, hsa-miR-6760-3p, hsa-miR-329-3p, hsa-miR-657, hsa-miR-4769-3p, hsa-miR-186-3p, hsa-miR-93-5p, hsa-miR-7845-5p, hsa-miR-378b, hsa-miR-4279, hsa-miR-1184, hsa-miR-4670-3p, hsa-miR-3157-3p, hsa-miR-548az-5p,
hsa-miR-5591-3p, hsa-miR-6715b-3p, hsa-miR-938, hsa-miR-559, hsa-miR-1260b, hsa-miR-5189-5p, hsa-miR-4314, hsa-miR-17-5p, hsa-miR-4726-5p, hsa-miR-126-3p, hsa-miR-3934-5p, hsa-miR-149-5p, hsa-miR-32-5p, hsa-miR-3187-3p, hsa-miR-193b-3p, hsa-miR-26b-5p, hsa-miR-514a-5p, hsa-miR-5193, hsa-miR-619-5p, hsa-miR-6838-5p, hsa-miR-548ae-5p, hsa-miR-493-5p, hsa-miR-1245a, hsa-miR-548c-3p, hsa-miR-1303,
hsa-miR-145-3p, hsa-let-7c-5p, hsa-miR-125a-3p, hsa-miR-5187-5p, hsa-miR-6811-5p, hsa-miR-4646-5p, hsa-miR-125b-2-3p, hsa-miR-4659a-5p, hsa-miR-652-3p, hsa-miR-607, hsa-miR-21-3p, hsa-miR-222-3p, hsa-miR-6779-3p, hsa-miR-6873-3p, hsa-miR-185-5p, hsa-miR-7108-5p, hsa-miR-4659b-5p, hsa-miR-548j-5p, hsa-miR-4786-5p, hsa-miR-98-5p, hsa-miR-4768-5p, hsa-miR-3925-5p, hsa-miR-338-5p, hsa-let-7g-3p, hsa-miR-34a-5p,
hsa-miR-6090, hsa-miR-7110-3p, hsa-miR-129-5p, hsa-miR-1245b-5p, hsa-miR-548p, hsa-miR-4284, hsa-miR-122b-5p, hsa-miR-615-3p, hsa-miR-2681-5p, hsa-miR-6514-3p, hsa-miR-3174, hsa-miR-6727-3p, hsa-miR-5089-5p, hsa-miR-5692c, hsa-miR-4496, hsa-miR-5591-5p, hsa-miR-548aq-3p, hsa-miR-129-2-3p, hsa-miR-3187-5p, hsa-miR-587, hsa-miR-378h, hsa-miR-5004-3p, hsa-miR-6833-3p, hsa-miR-6812-5p, hsa-miR-5681b,
hsa-miR-197-3p, hsa-miR-153-5p, hsa-miR-520h, hsa-miR-3161, hsa-miR-30c-5p, hsa-miR-330-5p, hsa-miR-593-3p, hsa-miR-8079, hsa-miR-150-5p, hsa-miR-4694-3p, hsa-miR-195-5p, hsa-miR-548ap-5p, hsa-miR-224-5p, hsa-miR-3127-3p, hsa-miR-612, hsa-miR-4740-3p, hsa-miR-548ah-3p, hsa-miR-6737-5p, hsa-miR-548ah-5p, hsa-miR-8485, hsa-miR-221-3p, hsa-miR-92b-3p, hsa-miR-4780, hsa-miR-148a-5p, hsa-miR-874-3p,
hsa-miR-296-3p, hsa-miR-181b-5p, hsa-miR-3167, hsa-miR-422a, hsa-miR-4529-5p, hsa-miR-7853-5p
